DLX1 (Homo sapiens): relations recorded in curated interaction databases

DLX1 interacts with DHPS (BioGRID) [PMID 33961781]; FOXA1 (IntAct/BioGRID) [PMID 25609649]; IGLC2 (BioGRID) [PMID 33961781]; IMPDH1 (BioGRID) [PMID 33961781]; SMAD4 (BioGRID/HPRD) [PMID 14671321]; USP44 (BioGRID) [PMID 32076268].